# protein farnesyltransferase complex

Organism: Dictyostelium discoideum
Source: Gene Ontology annotations
Aspect: cellular component
Evidence codes: IBA biological aspect of ancestor; IEA electronic annotation; ISS sequence or structural similarity

A protein complex that possesses protein farnesyltransferase activity.

Genes annotated directly (2):
- fntA (protein farnesyltransferase/geranylgeranyltransferase type I alpha subunit): part of, ISS; IBA
- fntB (protein farnesyltransferase beta subunit): part of, IEA; ISS; IBA

Identifier: GO:0005965
Parent terms: is a transferase complex; part of cytoplasm
